Set: hsa-miR-3137
Species: Homo sapiens
Database: Harmonizome dataset TargetScan Predicted Nonconserved microRNA Targets
Link: http://www.targetscan.org/cgi-bin/targetscan/vert_70/targetscan.cgi?mirg=hsa-miR-3137
Set type: microRNA
Association: target gene-microRNA associations predicted using nonconserved miRNA seed sequences
Measurement: association by computational motif search

Genes (303):
KHK, CLOCK, FLT1, DEPDC1B, EFCAB11, IFIH1, DMRT1, TMEM236, TAF5, TAS2R13, ALKBH6, DCAF12L2, TSPAN3, NUPR1, TMEM97, SMAGP, JAM3, ZNF518B, FAM32A, TPD52, ERICH3, PKD1L1-AS1, DRAM1, RPL9, RAG1,
SLC6A15, TP53BP2, PKHD1L1, RBBP4, COL9A3, ADAM22, CACHD1, ZNF621, CHMP4A, MPC2, RTP2, MGST3, HSPA4L, GDF9, EBF1, DPP8, ABTB3, SMIM43, FUCA2, PGM1, LAT2, LCP2, JMJD6, DGKD, ERP44,
SCGB2A1, RNF38, NCEH1, B3GAT2, C1QTNF7, INAVA, ARFGAP3, SDR42E1, CYB561, OCA2, RASL11B, PTGER2, XPC, RFX2, FOXJ2, ABCG5, PABPC5, ELAPOR2, MYO9A, REEP3, ABCC6, HTRA2, VSIR, PIGO, NFE2,
SH2D7, KIF26A, SEC61A2, FAM13A, INPP5A, SLC45A2, TMEM254, PDSS2, MRAP2, DNAJC21, DMP1, CC2D2B, VEPH1, ANKMY2, SEPTIN2, MAT2A, SH3PXD2A, MRPL11, CXCL14, RBM7, ADAMTS10, SQSTM1, ARMC1, PRRX1, OSCAR,
RPL15, ZNF337, NEFL, LINGO4, GYPA, SLC24A1, ITGA9, KCNIP4, SENP3, GAMT, PTPN3, CARMIL1, UBASH3B, MBNL3, LRRC71, DIRAS2, ETV1, SLC26A4, BRCC3, ASB16-AS1, CCND1, TMEM151B, ZNF347, ABI1, DOCK5,
C22orf39, NCOA2, TRIM7, PHETA2, ZIC5, PRSS12, CYP4V2, DEFA4, F2R, PRH2, EEPD1, SLC28A3, LRRC55, RPL22L1, C8orf88, GDAP2, NFATC4, N4BP2, LEPROTL1, ZRANB1, STIM2, KRI1, RIC8B, IQCC, SBNO1,
ABHD5, MSTN, RTL6, COL25A1, BCDIN3D, NPAS2, SEC61A1, ACAD8, USP53, ALS2, MIPEP, EPHA5, FAT3, SULT2A1, TFPI, SGPL1, REXO4, BBS7, CLIP4, FSD1L, ZNF652, ENTPD1, ACP3, TENT2, ANGPTL1,
C7orf57, SANBR, CREM, ARG2, CCR9, FAM110B, CEACAM5, FBXO11, GBP4, KNCN, SMURF2, RACGAP1, PRKDC, DMRTA2, AKAIN1, GPR17, ELAC2, CD209, ZFP14, ST3GAL5, SNRNP48, OR11A1, TXNDC15, PHC3, MSL2,
VPS54, FAM9A, FAM9B, SUCO, DEFA3, DEFA1B, DEFA1, GIMAP1, EIF5, CYP1B1, DPF2, TMPRSS11A, ZNF449, HDX, PECR, AP5Z1, KBTBD13, AP5B1, TAB3, FAM153B, DIPK2B, ENPP4, ZNF425, CNTNAP4, EXOSC3,
KCNMB2, ARHGEF26, MFHAS1, PSG11, DNAAF8, TUBD1, SORCS3, SLIT1, XTBD1, SYNDIG1L, GALNT15, PLPBP, KLF2, TDRD6, CHRFAM7A, FNBP1L, UGT3A1, ALDH1B1, DYRK2, ALDH5A1, ZNF639, PANK1, CCDC179, BZW1, HMBOX1,
MAP10, HSPA4, CDC6, GABRG2, ERCC8, DIDO1, DENND5A, RBM15B, HOMEZ, BEND6, KDM4B, PSG3, TET2, USP43, ZNF292, RRAS2, TMEM128, NFE2L3, CD160, PLCXD3, CPNE3, PEX5, BLK, BICD1, ANKRD17,
TNS4, GLRA2, NOL4, CNTN2, ANGPTL2, PDE1A, POT1, SMCHD1, AKR1C2, CAPZA2, NPY2R, CAST, OBSL1, ZNF704, IL18R1, FOXRED2, CD47, CDC37L1, OPRL1, NBR1, CYBC1, DRC9, MTMR10, IGSF1, RIGI,
ACSS1, EMC10, BAALC
